Organism: Homo sapiens
Source: Human Phenotype Ontology gene annotations

Genes with this phenotype in their diseases (18):
- ARHGDIA (Rho GDP dissociation inhibitor alpha): nephrotic syndrome, type 8 (OMIM:615244, 1/2)
- CALCRL (calcitonin receptor like receptor): lymphatic malformation 8 (OMIM:618773)
- CD46 (CD46 molecule): HELLP syndrome (ORPHA:244242, frequent)
- CD55 (CD55 molecule (Cromer blood group)): protein-losing enteropathy (OMIM:226300)
- CFH (complement factor H): HELLP syndrome (ORPHA:244242, frequent)
- CFI (complement factor I): HELLP syndrome (ORPHA:244242, frequent)
- DOK7 (docking protein 7): fetal akinesia deformation sequence 3 (OMIM:618389)
- FSHR (follicle stimulating hormone receptor): Ovarian hyperstimulation syndrome (ORPHA:64739, occasional)
- HELLPAR (HELLP associated long non-coding RNA): HELLP syndrome (ORPHA:244242, frequent)
- IFT56 (intraflagellar transport 56): biliary, renal, neurologic, and skeletal syndrome (OMIM:619534, 1/6)
- MOGS (mannosyl-oligosaccharide glucosidase): MOGS-CDG (ORPHA:79330, occasional); MOGS-congenital disorder of glycosylation (OMIM:606056, 1/1)
- MYLK (myosin light chain kinase): megacystis-microcolon-intestinal hypoperistalsis syndrome 1 (OMIM:249210)
- NOS1AP (nitric oxide synthase 1 adaptor protein): nephrotic syndrome, type 22 (OMIM:619155, 2/2)
- PHGDH (phosphoglycerate dehydrogenase): Neu-Laxova syndrome 1 (OMIM:256520, 2/3)
- PIEZO1 (piezo type mechanosensitive ion channel component 1 (Er blood group)): lymphatic malformation 6 (OMIM:616843)
- PRF1 (perforin 1): familial hemophagocytic lymphohistiocytosis 2 (OMIM:603553)
- TMEM260 (transmembrane protein 260): structural heart defects and renal anomalies syndrome (OMIM:617478, 2/4)
- UBR1 (ubiquitin protein ligase E3 component n-recognin 1): Johanson-Blizzard syndrome (OMIM:243800)

Further genes annotated to more specific terms (9):
DEF6 DPAGT1 FARSB NPHS1 PLVAP PMM2 POLG PRKAG2 SCARB2

Phenotype: Generalized edema
Generalized abnormal accumulation of fluid beneath the skin, or in one or more cavities of the body.
Identifier: HP:0007430
Synonyms: Generalised oedema; Generalised tissue oedema; Generalized tissue edema
Parent terms: is a Edema
Child terms with annotated genes: Anasarca (10)
